Compounds and their targets, DrugCentral
Organism: Saccharomyces cerevisiae

azaribine: Orotidine 5'-phosphate decarboxylase (URA3; pKi 7.19; enzyme)
